NXF1
Homo sapiens, miEAA, NPInter mature

microRNAs (48):
hsa-miR-151a-3p, hsa-miR-636, hsa-miR-3168, hsa-miR-592, hsa-miR-1231, hsa-miR-615-3p, hsa-miR-4277, hsa-miR-92a-2-5p, hsa-miR-593-3p, hsa-miR-3141, hsa-miR-1252-5p, hsa-miR-516b-3p, hsa-miR-143-3p, hsa-miR-548a-5p, hsa-miR-548h-5p, hsa-miR-3180-3p, hsa-miR-221-3p, hsa-miR-1264, hsa-miR-223-3p, hsa-miR-3202, hsa-miR-1180-3p, hsa-miR-218-1-3p, hsa-miR-548i, hsa-miR-885-3p, hsa-miR-548w,
hsa-miR-940, hsa-miR-4280, hsa-miR-4313, hsa-miR-623, hsa-miR-559, hsa-miR-2117, hsa-miR-148a-3p, hsa-miR-4316, hsa-miR-548b-3p, hsa-miR-211-5p, hsa-miR-548j-5p, hsa-miR-665, hsa-miR-204-5p, hsa-miR-548c-3p, hsa-miR-548d-3p, hsa-miR-1283, hsa-miR-524-3p, hsa-miR-3132, hsa-miR-3120-3p, hsa-miR-520d-3p, hsa-miR-597-5p, hsa-miR-516a-3p, hsa-miR-127-3p
